HCC1395
Homo sapiens, Harmonizome dataset COSMIC Cell Line Gene CNV Profiles

Set type: cell line
Association: gene-cell line associations by copy number variation of gene across cell lines
Measurement: copy number variation by microarray

High copy number (693):
STPG2-AS1 NYAP2 MIR4282 ACSM5 ACSM2A UMOD IQCK GP2 KNOP1 PDILT GPRC5B DEPP1 ZNF32-AS1 ZNF22 LOC81691 LDAF1 MIR5100 LINC00841 LINC00840 FAM135A HNRNPF RASSF4 ZNF32-AS2 DCUN1D3 ZNF32-AS3
DNAH3 ACSM2B GPR139 FGL2 ZNF33B ZNF485 ANKS4B FXYD4 PCCB BMS1 ZNF32 ABCA15P TMEM72-AS1 CCP110 ACSM3 ACSM1 HNRNPA3P1 ZNF239 LYRM1 ZNF22-AS1 RET LINC00619 CRYM RASGEF1A KCNQ5-AS1
ZP2 GSAP TMC5 LOC100130539 THUMPD1 CXCL12 VPS35L TMEM72 CSGALNACT2 ERI2 GDE1 SDHAF4 RIMS1 HTR5A KCNQ5 SMAP1 STAG1 ASL SOX14 SLC35G2 CCT6A2P GUSB IL20RB TSGA13 DBR1
MEST DZIP1L TPST1 NME9 CLDN18 MIR335 ARMC8 LINC00174 COPG2 VKORC1L1 NCK1 CEP41 A4GNT MESTIT1 CRCP OR6V1 LOC653739 ZNF733P SLC35B4 CEP70 STMP1 NUP205 CLCN1 BPGM CNOT4
MRAS CYREN DENND11 WEE2-AS1 FAM180A RASA4 AGK OR6W1P BPESC1 STRA8 TAS2R3 PISRT1 WEE2 KLF14 TRPV5 TAS2R38 TAS2R4 KEL SLC13A4 CLEC5A FAIM MGAM AKR1B10 MIR29B1 OR9A2
OR9A4 TAS2R60 PRSS58 FOXL2 TAS2R5 EPHA1 GSTK1 TAS2R40 MKLN1 MOXD2P TAS2R41 FAM131B INTS4P2 EPHB6 BRAF CALD1 LOC100287834 LOC93432 SOFU1 CASP2 LOC441242 TMEM178B WDR91 PRSS37 TRPV6
ZYX MRPS33 PRR23C PRR23B AKR1B1 TMEM140 PRR23A SSBP1 TMEM139 MIR29A AGBL3 MAGI2-AS3 MAGI2-AS2 ZNF679 ZNF680 ZNF117 CHCHD3 ZNF273 LUZP6 LOC349160 ZNF92 ERV3-1 PIK3CB CCT6A3P MIR490
ZNF138 CHRM2 ZNF736 LOC641746 ESYT3 DPY19L2P2 PPP4R3A ZNF107 GALC FBXL13 LOC100129345 LINC00911 THAP5 CPSF2 ATXN3 VRK1 PUS7 DLD NDUFB1 FBLN5 ATXN7L1 EPHA1-AS1 LRRC17 SRPK2 LHFPL3-AS1
NAMPT EFCAB10 CDHR3 SEMA3C NRCAM RINT1 LAMB4 LAMB1 FAM185A CATSPERB CTAGE15 LHFPL3-AS2 TC2N MIR548M PNPLA8 LOC100128885 FLRT2 SYPL1 ARMC10 TRIP11 GPR65 DGLUCY FOXN3-AS1 SLC26A4-AS1 SLC26A4
TDP1 TTC8 SLC26A5 SLC26A3 EFCAB11 FOXN3-AS2 GPR68 NRDE2 CBLL1 PSMC2 KCNK10 KCNK13 RELN ORC5 PSMC1 DNAJB9 COG5 BCL2L14 TTC7B GPR22 HBP1 DUS4L DNAJC2 FOXN3 CALM1
ZC3H14 CCDC88C GNAI1 RPL19P12 SPATA7 KMT2E PMPCB BCAP29 NAPEPLD LINC00642 SNORA11B EML5 LINC02903 HGF TMEM243 CD36 CCDC71L PRKAR2B LHFPL3 SEMA3A PIK3CG PPP1R3A TP53TG1 DMTF1 GNAT3
SEMA3E DPY19L2P4 PCLO CLDN12 ING3 TSPAN12 ELAPOR2 LSMEM1 GPR85 LOC101409256 CROT ABCB4 MIR3666 SAMTOR STEAP2 STEAP1 TEX47 TMEM168 ZNF804B CPED1 GTPBP10 EIF3IP1 SLC25A40 DBF4 MDFIC
ABCB1 IFRD1 BRI3 RUNDC3B ZNF277 BAIAP2L1 GRM3 FOXP2 KCND2 CACNA2D1 SRI MGC72080 STEAP4 ASNS CDK14 OCM2 MIR3147 NACA4P ADAM22 FZD1 AKAP9 SAMD9L SAMD9 TFPI2 PEX1
ZNF716 CYP51A1 HEPACAM2 LOC100506136 SEM1 LRRD1 KRIT1 ANKIB1 GUSBP10 GNG11 ANKRD7 MGC16142 RBM48 SNORA67 BET1 ERVW-1 NAA38 GATAD1 GNGT1 PON3 FAM133B MIR4652 DLX5 SLC25A13 PDK4
SGCE PEG10 DLX6 DYNC1I1 COL1A2 ASB4 TFEC DLX6-AS1 VPS50 PON2 PON1 GRHL2 TAC1 SERINC3 CASD1 TES SDHAF3 PKIG CTTNBP2 ST7-OT3 CDK6 MIR4283-1 MIR653 ASZ1 CALCR
CAV2 WNT2 MIR489 CFTR CAV1 ST7-AS2 PPP1R9A ST7 ST7-OT4 ST7-AS1 CAPZA2 MET SNORA22 COL22A1 MIR30D MIR30B FAM135B MIR3610 LOC286094 ST3GAL1 RAD21-AS1 KHDRBS3 UTP23 ZFAT-AS1 RAD21
EIF3H AARD ZFAT LINC00536 SLC30A8 MED30 HHLA1 TNFRSF11B MAL2 COLEC10 EFR3A OC90 SAMD12-AS1 CCN3 ENPP2 DSCC1 TAF2 ASAP1-IT1 EXT1 MIR5194 CYRIB ASAP1 ADCY8 SACK1A-AS1 GSDMC
SACK1A SAMD12 MIR4663 C8orf76 DEPTOR KLHL38 RNF139 ATAD2 ZHX1 MTBP HAS2-AS1 NTAQ1 HAS2 FBXO32 TYW2 SNTB1 ANXA13 MTSS1 NDUFB9 TATDN1 TMEM65 FAM91A1 FER1L6-AS1 COL14A1 MRPL13
ZNF572 SNORA31 WASHC5 SQLE FER1L6 NSMCE2 TRIB1 CCDC26 LINC00861 SNORA25 LRATD2 UNC5C PDHA2 MIR595 MIR5707 RSBN1L CCDC146 DTX2P1-UPK3BP1-PMS2P11 ZNF37BP PTPN12 TMEM60 PPP2R3A MSL2 PHTF2 MBD2
TCF4 SNORA37 MIR4529 POLI DYNAP CCDC68 C18orf54 RAB27B STARD6 NCAPG2 PAXIP1 MIR3907 PRKAG2 UBE3C CNPY1 DYNC2I1 PTPRN2 NUB1 PRKAG2-AS1 MIR153-2 ESYT2 WDR86 INSIG1 EN2 LINC00689
RHEB CRYGN RBM33 WDR86-AS1 DNAJB6 VIPR2 GIMAP7 GIMAP5 GIMAP1 RNF32-DT ZNF398 RNU6-34P LINC00244 PDIA4 GIMAP6 RARRES2 GIMAP2 ZNF467 LOC155060 LRRC61 ZNF775 ZNF777 ZNF425 SSPOP LOC728743
REPIN1 ZNF783 ZNF786 MNX1 SHH TMEM176A TMEM176B GIMAP4 ACTR3C LMBR1 ZBED10P GIMAP1-GIMAP5 RNF32 ZNF212 KRABD3 LOC285889 ZNF746 LOC100506585 ZNF282 NOM1 GIMAP8 PRSS1 CHPF2 FASTK SMARCD3
AGAP3 MIR671 ABCB8 KCNH2 SLC4A2 ASIC3 GALNT11 ATG9B GBX1 ASB10 GALNTL5 ABCF2 NOS3 CDK5 TMUB1 MTRNR2L6 ZNF862 DGKI PTN LINC-ROR MIR548T ATP6V0E2-AS1 EZH2 WDR7 ATP8B1
CUL1 TXNL1 LOC100505474 NARS1 BOD1L2 ST8SIA3 ATP6V0E2 XRCC2 FECH ACTR3B RPL13AP17 ONECUT2 MIR548AU C7orf33 KMT2C DPP6 CDR3 TRB AKR1B15 FABP5P3 PIP MIR548F3 TRBV7-8 EXOC4 LOC100505549
POTEG TAS2R39 LRGUK ARHGEF35 NOBOX MAGI2 POTEM OR2F2 OR2F1 OR2A5 OR2A2 TPK1 OR6B1 OR2A12 OR2A14 OR2A25 RNU6-57P ARHGEF34P OR2A1 OR2A9P OR2A7 CTAGE4 ARHGEF5 MIR548F4 CTAGE6
TCAF2 CNTNAP2 LOC154761 LRRN3 MIR548AQ TCAF1 SNORD81 MIR548I4 LINC01148 RPS6KA5 MIR1244-1 OR11H2 PTPN21 PCAT1 MIR548AR IMMP2L LMTK2 SEMA3D TECPR1 DOCK4 BHLHA15 SLCO1C1 MIR1206 PDE3A SLCO1B3
SLCO1B7 SLCO1B1 MIR1208 MIR1205 MIR1207 IAPP OR4Q3 GOLT1B OR4M1 PYROXD1 RECQL SLCO1A2 LDHB MIR591 OR4K2 OR4K1 GYS2 OR4K5 OR4N2 INTS4 LINC02912 KCNJ8 CCAT1 CMAS ABCC9
POU5F1B SLA CCN4 MIR2053 MIR920 HPYR1 DNAAF11 CSMD3 LINC00477 PHF20L1 TRPS1 TMEM71 SOX5 KCNQ3 TG SNORD112 MIR1204 PVT1

Low copy number (57):
- TRIM3 (tripartite motif containing 3)
- TIMM10B (translocase of inner mitochondrial membrane 10B)
- ARFIP2 (ARF interacting protein 2)
- DNHD1 (dynein heavy chain domain 1)
- LOC100288637 (OTU deubiquitinase 7A pseudogene)
- ARHGAP11B (Rho GTPase activating protein 11B)
- GOLGA8B (golgin A8 family member B)
- PTEN (phosphatase and tensin homolog)
- LDLRAD3 (low density lipoprotein receptor class A domain containing 3)
- COMMD9 (COMM domain containing 9)
- PRR5L (proline rich 5 like)
- ZBTB20 (zinc finger and BTB domain containing 20)
- PCDH8 (protocadherin 8)
- DIAPH3-AS2 (DIAPH3 antisense RNA 2)
- DIAPH3-AS1 (DIAPH3 antisense RNA 1)
- MIR759 (microRNA 759)
- HACE1 (HECT domain and ankyrin repeat containing E3 ubiquitin protein ligase 1)
- PREP (prolyl endopeptidase)
- DIAPH3 (diaphanous related formin 3)
- ZBTB20-AS1 (ZBTB20 antisense RNA 1)
- CNMD (chondromodulin)
- MIR4782 (microRNA 4782)
- LOC100499194
- POPDC1 (popeye domain cAMP effector 1)
- LIN28B-AS1 (LIN28B antisense RNA 1)
- LIN28B (lin-28 RNA binding posttranscriptional regulator B)
- FUT9 (fucosyltransferase 9)
- POPDC1-AS1 (POPDC1 antisense RNA 1)
- MANEA (mannosidase endo-alpha)
- POPDC3 (popeye domain cAMP effector 3)
- SLC35F5 (solute carrier family 35 member F5)
- ACTR3 (actin related protein 3)
- SNTG1 (syntrophin gamma 1)
- PXDNL (peroxidasin like)
- PCDH17 (protocadherin 17)
- OLFM4 (olfactomedin 4)
- TDRD3 (tudor domain containing 3)
- SPSB1 (splA/ryanodine receptor domain and SOCS box containing 1)
- GRAPL (GRB2 related adaptor protein like)
- GRIK2 (glutamate ionotropic receptor kainate type subunit 2)
- MIR1297 (microRNA 1297)
- LINC00558 (long independently transcribed non-coding RNA 558)
- PRR20E (proline rich 20E)
- PRR20D (proline rich 20D)
- PRR20B (proline rich 20B)
- MIR5007 (microRNA 5007)
- ZNF711 (ZFX family zinc finger ZNF711)
- POF1B (POF1B actin binding protein)
- UBE2DNL (ubiquitin conjugating enzyme E2 D N-terminal like (pseudogene))
- SATL1 (spermidine/spermine N1-acetyl transferase like 1)
- RPS6KA6 (ribosomal protein S6 kinase A6)
- HDX (highly divergent homeobox)
- APOOL (apolipoprotein O like)
- CYLC1 (cylicin 1)
- DMD (dystrophin)
- CFHR3 (complement factor H related 3)
- CFHR1 (complement factor H related 1)
